GO term: regulation of cardiac muscle contraction by regulation of the release of sequestered calcium ion
Species: Bos taurus
Database: Gene Ontology annotations
Description: Any process that modulates the frequency, rate or extent of cardiac muscle contraction via the regulation of the release of sequestered calcium ion by sarcoplasmic reticulum into cytosol. The sarcoplasmic reticulum is the endoplasmic reticulum of striated muscle, specialised for the sequestration of calcium ions that are released upon receipt of a signal relayed by the T tubules from the neuromuscular junction.
Identifier: GO:0010881
Parent terms: is a regulation of release of sequestered calcium ion into cytosol by sarcoplasmic reticulum; is a regulation of cardiac muscle contraction by calcium ion signaling
Aspect: biological process
Evidence codes: IBA biological aspect of ancestor; IEA electronic annotation; ISA sequence alignment

Genes annotated directly (3):
- FKBP1B (FKBP prolyl isomerase 1B): involved in, IBA; ISA PMID:12508222
- FKBP1A (FKBP prolyl isomerase 1A): involved in, IBA
- LOC112445968 (peptidyl-prolyl cis-trans isomerase FKBP1A-like): involved in, IBA

Genes annotated directly: involved in, IEA (4):
- RYR2 (ryanodine receptor 2)
- ANK2 (ankyrin 2)
- CALM2 (calmodulin 2)
- LOC783879 (glutathione S-transferase mu 1)
